response to fluid shear stress
Bos taurus, Gene Ontology annotations

Any process that results in a change in state or activity of a cell or an organism (in terms of movement, secretion, enzyme production, gene expression, etc.) as a result of a fluid shear stress stimulus. Fluid shear stress is the force acting on an object in a system where the fluid is moving across a solid surface.

Identifier: GO:0034405
Parent terms: is a response to stress
Child terms with annotated genes: response to laminar fluid shear stress (9); cellular response to fluid shear stress (12)
Aspect: biological process
Evidence codes: IEA electronic annotation; ISS sequence or structural similarity

Genes annotated directly (4):
- P2RX4 (purinergic receptor P2X 4): involved in, IEA
- CITED2 (Cbp/p300 interacting transactivator with Glu/Asp rich carboxy-terminal domain 2): involved in, IEA
- GPR68 (G protein-coupled receptor 68): involved in, ISS
- AKT1 (AKT serine/threonine kinase 1): involved in, IEA

Further genes annotated to more specific terms (14):
- MEF2C (myocyte enhancer factor 2C)
- XBP1 (X-box binding protein 1)
- MAPK7 (mitogen-activated protein kinase 7)
- NFE2L2 (NFE2 like bZIP transcription factor 2)
- ABCA1 (ATP binding cassette subfamily A member 1)
- KLF2 (KLF transcription factor 2)
- ASS1 (argininosuccinate synthase 1)
- HDAC3 (histone deacetylase 3)
- SOCS5 (suppressor of cytokine signaling 5)
- SMAD7 (SMAD family member 7)
- NOS3 (nitric oxide synthase 3)
- KLF4 (KLF transcription factor 4)
- PKD2 (polycystin 2, transient receptor potential cation channel)
- MTSS1 (MTSS I-BAR domain containing 1)
